# combined oxidative phosphorylation deficiency 9

Organism: Saccharomyces cerevisiae S288C
Source: Alliance of Genome Resources disease annotations
Evidence codes: IEA electronic annotation

A combined oxidative phosphorylation deficiency that has material basis in homozygous or compound heterozygous mutation in the MRPL3 gene on chromosome 3q22.1.

Associated genes (1):
- MRPL9 (mitochondrial 54S ribosomal protein uL3m MRPL9): implicated via orthology, IEA based on MRPL3 (Hsa)

Identifier: DOID:0111472
Synonyms: COMBINED OXIDATIVE PHOSPHORYLATION DEFECT TYPE 9; COXPD9; MRPL3-RELATED CONDITION
Parent terms: is a autosomal recessive disease; is a combined oxidative phosphorylation deficiency
